Organism: Mus musculus
Source: Gene Ontology annotations
Aspect: biological process
Evidence codes: IEA electronic annotation; ISO sequence orthology

Genes annotated directly (3):
- C2cd4a (C2 calcium-dependent domain containing 4A): involved in, ISO
- C2cd4b (C2 calcium-dependent domain containing 4B): involved in, ISO
- Ctnnbip1 (catenin beta interacting protein 1): involved in, IEA; ISO

GO term: regulation of vascular permeability involved in acute inflammatory response
Any process that modulates the extent to which blood vessels can be pervaded by fluid contributing to an acute inflammatory response.
Identifier: GO:0002528
Parent terms: is a regulation of vascular permeability; part of acute inflammatory response
